Organism: Canis lupus familiaris
Source: Gene Ontology annotations
Aspect: biological process
Evidence codes: IBA biological aspect of ancestor; IEA electronic annotation

Genes annotated directly (1):
- MYLK (myosin light chain kinase): involved in, IBA; IEA

Further genes annotated to more specific terms (2):
- EDN1 (endothelin 1)
- EDNRA (endothelin receptor type A)

GO term: tonic smooth muscle contraction
A process in which force is generated within tonic smooth muscle tissue, resulting in a change in muscle geometry. Force generation involves a chemo-mechanical energy conversion step that is carried out by the actin/myosin complex activity, which generates force through ATP hydrolysis. In the tonic smooth muscle, the muscle contraction occurs without an ordered sarcomeric structure. Tonic smooth muscle contraction occurs as a sustained continuous contraction.
Identifier: GO:0014820
Parent terms: is a smooth muscle contraction
Child terms with annotated genes: artery smooth muscle contraction (2)
